EW-24
Homo sapiens, Harmonizome dataset GDSC Cell Line Gene Expression Profiles

Set type: cell line
Association: gene-cell line associations by differential expression of gene across cell lines
Measurement: gene expression by microarray

High expression (203):
ADRA1A, LIFR, RDX, BRINP2, CEACAM21, SMARCC1, TBX5, AKAP7, EXOC6B, CAMK1G, ASTN1, NUP93, JCAD, HSPA6, CACNG3, CYP26B1, FRZB, LONRF1, ASGR1, PRND, ZNF281, ACTN2, ABHD6, CEBPB, CSAD,
PRRX1, ADRA1D, GLG1, TNFAIP6, RBM34, PDSS1, CTR9, HOXC11, ATP1A1, NEUROD6, SAP18, L1TD1, HNRNPU, MN1, CACNA1G, WASF1, IVNS1ABP, IPO5, RIF1, ADGRG2, CDC40, GPN3, JAKMIP2, POU3F2, ZNF516,
SMAD4, RCOR3, H3-3B, ELP3, LMO2, CRYZL1, SLC30A3, PAQR5, ZNF532, GPR21, H2BC21, PCSK1, GNA14, SLC12A5, CFDP1, GYG2, RSBN1, NPTXR, TMEM100, SNRPE, CDC37L1, APOC3, ZC3H11A, SCN1A, DEDD,
TRPM4, SCG2, COQ7, PKP1, SOX18, ATG16L1, RPH3A, EDC3, NOP56, ZC3H13, ARL4D, AFG2B, PCDH8, ERF, DCC, DNAJB1, LHFPL6, PCBP2, CHST5, LGR5, SIM2, GRP, CLSTN2, TRMT9B, RSL1D1,
MEIS1, PPP1CC, PPP2R2A, C6, PTGES3, CLK3, SLC22A8, CSPG5, MAPT, NUP133, DNAAF11, JAK1, SNRPF, PCSK2, HEATR1, SNUPN, PUS1, PRKCB, CHD3, ABI2, CEP290, MFAP4, NRGN, HAP1, CXCL14,
CD248, MYBPC1, FCGRT, URB2, CAPRIN1, STARD13, CACYBP, PFDN4, SAG, LTA4H, SEZ6L, PENK, LIN7A, HOXD11, H1-2, HOXD10, SLC1A1, POU4F2, GNPAT, HSPA1B, UFC1, IFT52, HOXB13, H2BC7, ZNF467,
ZMAT4, UBC, PCDH11Y, KIFAP3, CACNA1I, PIP5K1A, TBCC, RNF141, NCKAP1L, H2AC8, H2AC17, PDE4DIP, ZCCHC14, NEUROD2, SLC26A10P, DBP, NPY, NOS1, UQCRC2, BGLAP, EP400, HSD11B1, CCND1, CSE1L, ADNP,
DKK2, CKS1B, GLCE, TXNL1, KIF23, RPL35A, CSNK2A1, EIF4B, NOSIP, CDH8, XIAP, NKX2-2, MLC1, SGF29, EMX2, DIRAS2, EPHA4, MLLT3, NOS1AP, ALDH1L1, USP21, PDE6G, CCT2, ST13, DCAF13,
GAS1, TRPC6, SNRPD1

Low expression (173):
C5AR1, NPFFR1, TMPRSS15, ARSB, SLC2A9, NIPAL2, MYH15, CLN5, CXCL5, TPTE, ALDH1B1, ATP5MF, BIK, PHACTR2, FRK, TAX1BP1, KRT6B, PTPN21, SULT1C2, SPG11, OGFRL1, OR7A10, PTPRCAP, MEP1A, FXYD2,
CTAG2, FIP1L1, CELA2A, RAG2, IL3, ANGPT2, WIPI1, CARS1, ETV4, NSUN5P2, PCSK7, SLC22A11, RASA3, SIRT3, NOVA2, WNT1, TYRP1, NEK9, IL36A, RASGRF1, STYXL1, RASSF3, HSD3B2, APBB2, LRAT,
PSME2, FAM86C1P, LILRB5, SLC22A7, BUD23, ATP1B4, CNNM4, PTPRR, GATA6, FGF7, NSUN5, MAST2, PPBP, ZNF214, AREL1, PCK2, CYB561, ADAM30, KDM4C, GYG1, MYOF, LHX1, HLA-DQB1, GBE1, MYLK,
DPPA4, CGA, IGFLR1, TRIM26, KRT15, MUC16, CYP2U1, AFP, SIRPG, SLC31A2, CHD2, SUSD6, SMR3A, BMP15, ABLIM3, FABP6, RAB1B, PLEKHM1, KCNK1, ZBTB7C, PRM2, PTPRM, GATAD1, APOBEC3B, OR52A1,
LRRC1, ALG13, TNFSF8, CDX2, TBL2, SLCO1B1, BCAP31, CDC42EP2, WARS1, AKR1C4, THRB, PTGS1, GPX5, DPYD, RTP4, PGK2, DTX2, LAMP1, ICOSLG, RRAD, ATP6AP1, UPK3B, ASL, CD96, PPARG,
FFAR2, SLC30A1, PPT2, PLAAT3, HIGD1A, SLC10A3, CAPN5, FOXC2, ZSCAN16, HGFAC, ARFIP1, CHRNA1, TGM5, IRAK1, UCP1, SLC22A2, IL13RA1, HTR1D, EFCC1, MYL2, SLC25A13, CNTN6, KRT9, NPY6RP, NUDT6,
CAVIN2, KCNV1, ATP4A, PSAP, VSIG4, LTB4R2, OR7E37P, ROS1, ZNF80, TOX, SIGLEC8, CLEC10A, TEX261, CYP21A2, RELB, KRT8, HTR1B, EPB42, ST8SIA3, MAGEA4, TRIM36, OLFM4, NAGK
